Gene set: ABL1
Organism: Homo sapiens
Source: Harmonizome dataset PhosphoSitePlus Substrates of Kinases
Set type: kinase
Association: substrate-kinase associations from low-throughput or high-throughput phosphoproteomics data
Measurement: association by data aggregation
ABL proto-oncogene 1, non-receptor tyrosine kinase. This gene is a protooncogene that encodes a protein tyrosine kinase involved in a variety of cellular processes, including cell division, adhesion, differentiation, and response to stress. The activity of the protein is negatively regulated by its SH3 domain, whereby deletion of the region encoding this domain results in an oncogene. The ubiquitously expressed protein has DNA-binding activity that is regulated by CDC2-mediated phosphorylation, suggesting a cell cycle function. This gene has been found fused to a variety of translocation partner genes in various leukemias, most notably the t(9;22) translocation that results in a fusion with the 5' end of the breakpoint cluster region gene (BCR; MIM:151410). Alternative splicing of this gene results in two transcript variants, which contain alternative first exons that are spliced to the remaining common exons. [provided by RefSeq, Aug 2014] (NCBI Entrez Gene Database, 25)
Link: http://www.ncbi.nlm.nih.gov/gene/25

Genes (88):
PSMA7, ENAH, SRCIN1, CTNNB1, TBX21, CRK, TOP1, RAD51, MYLK, TP73, TP63, NCOA3, KAT5, PDK1, EGFR, RAPGEF1, CD19, CDKN1A, DAB1, NFKBIA, WAS, WWTR1, EMD, ABI1, BCR,
MYC, DDX5, MDM4, RAD52, MDM2, CEBPB, NCK1, ERCC6, VAV1, SPTLC1, DOK1, SORBS1, LGALS3, RB1, PRKN, MET, CTTN, ZAP70, CAV1, ESR1, NUMA1, APP, PTPN11, CDC73, GPX1,
PIK3AP1, CDK5, APBB1, PDGFRB, PLEKHG2, RAPH1, CASP9, PLSCR1, ESR2, YAP1, JUN, ABL1, BMPR1A, PRKD1, JAK2, BTK, CRKL, RAD9A, CDV3, STK3, RACK1, ANXA1, PRKCD, CAT, ROBO1,
CBL, ATR, GRB2, MYOD1, WASF2, RIN1, PLCG1, LASP1, CDKN1B, NFAT5, STK4, STX17, ABL2
